Organism: Homo sapiens
Source: Harmonizome dataset GeneRIF Biological Term Annotations
Set type: biological term
Association: gene-biological term associations from literature-supported statements describing functions of genes
Measurement: association by literature curation

Genes (2):
RAD51, GATA3

Gene set: hdr
The error-free repair of a double-strand break in DNA in which the broken DNA molecule is repaired using homologous sequences. A strand in the broken DNA searches for a homologous region in an intact chromosome to serve as the template for DNA synthesis. The restoration of two intact DNA molecules results in the exchange, reciprocal or nonreciprocal, of genetic material between the intact DNA molecule and the broken DNA molecule. (Gene Ontology, GO_0000724)
